Organism: Bos taurus
Source: Gene Ontology annotations
Aspect: biological process
Evidence codes: IBA biological aspect of ancestor; IEA electronic annotation; ISS sequence or structural similarity

Genes annotated directly (2):
- CERT1 (ceramide transporter 1): involved in, IEA; IBA
- PLEKHA8 (pleckstrin homology domain containing A8): involved in, ISS; IBA; IEA

GO term: ER to Golgi ceramide transport
The directed movement of a ceramide from the endoplasmic reticulum (ER) to the Golgi. Ceramides are a class of lipid composed of sphingosine linked to a fatty acid.
Identifier: GO:0035621
Synonyms: endoplasmic reticulum to Golgi ceramide transport; ER to Golgi ceramide translocation; non-vesicular ceramide trafficking
Parent terms: is a intracellular lipid transport; is a ceramide transport
